THYN1
Homo sapiens, miEAA, miRTarBase mature

microRNAs (33):
hsa-miR-202-3p, hsa-miR-4766-5p, hsa-miR-4801, hsa-miR-548h-3p, hsa-let-7d-5p, hsa-miR-7162-3p, hsa-miR-4500, hsa-miR-4731-3p, hsa-let-7a-5p, hsa-let-7b-5p, hsa-let-7c-5p, hsa-miR-548aa, hsa-miR-548d-3p, hsa-miR-548ac, hsa-miR-548t-3p, hsa-let-7f-5p, hsa-miR-548bb-3p, hsa-let-7i-5p, hsa-miR-548ap-3p, hsa-miR-4726-3p, hsa-miR-548z, hsa-miR-617, hsa-miR-4458, hsa-miR-6505-3p, hsa-let-7e-5p,
hsa-miR-497-3p, hsa-miR-632, hsa-miR-1231, hsa-miR-98-5p, hsa-miR-181a-2-3p, hsa-let-7g-5p, hsa-miR-100-3p, hsa-miR-4288
